Set: 17273163-Supp1a
Species: Homo sapiens
Database: Harmonizome dataset GeneSigDB Published Gene Signatures
Study: PMID:17273163
Link: http://genesigdb.org/genesigdb/signaturedetail.jsp?signatureId=17273163-Supp1a
Set type: PubMedID
Association: gene-PubMedID associations by PubMedID of publication reporting gene signature
Measurement: association by data aggregation

Genes (41):
- ANGPTL2 (angiopoietin like 2)
- BFAR (bifunctional apoptosis regulator)
- CALM1 (calmodulin 1)
- CCR6 (C-C motif chemokine receptor 6)
- CCT2 (chaperonin containing TCP1 subunit 2)
- CILP (cartilage intermediate layer protein)
- COL5A2 (collagen type V alpha 2 chain)
- CORO1A (coronin 1A)
- CRABP2 (cellular retinoic acid binding protein 2)
- CTSK (cathepsin K)
- DAPK3 (death associated protein kinase 3)
- DCN (decorin)
- DOCK8 (dedicator of cytokinesis 8)
- DPT (dermatopontin)
- GRAP2 (GRB2 related adaptor protein 2)
- GTSE1 (G2 and S-phase expressed 1)
- IGLL1 (immunoglobulin lambda like polypeptide 1)
- ITGAL (integrin subunit alpha L)
- LAMA2 (laminin subunit alpha 2)
- LAMP2 (lysosome associated membrane protein 2)
- MEF2C (myocyte enhancer factor 2C)
- MGP (matrix Gla protein)
- MGST3 (microsomal glutathione S-transferase 3)
- MMP11 (matrix metallopeptidase 11)
- MYRIP (myosin VIIA and Rab interacting protein)
- PCMT1 (protein-L-isoaspartate (D-aspartate) O-methyltransferase)
- PDGFRL (platelet derived growth factor receptor like)
- PSMD5 (proteasome 26S subunit, non-ATPase 5)
- RAB31 (RAB31, member RAS oncogene family)
- SFRP2 (secreted frizzled related protein 2)
- SKAP2 (src kinase associated phosphoprotein 2)
- SLC17A5 (solute carrier family 17 member 5)
- SPARC (secreted protein acidic and cysteine rich)
- SQSTM1 (sequestosome 1)
- TFPI (tissue factor pathway inhibitor)
- TM9SF2 (transmembrane 9 superfamily member 2)
- UBE2G2 (ubiquitin conjugating enzyme E2 G2)
- UBN1 (ubinuclein 1)
- VIM (vimentin)
- ZDHHC4 (zDHHC palmitoyltransferase 4)
- ZNF423 (zinc finger protein 423)
